GO term: somatostatin signaling pathway
Species: Mus musculus
Database: Gene Ontology annotations
Description: A G protein-coupled receptor signaling pathway initiated by somatostatin binding to a somatostatin receptor (SSTR), and ending with the regulation of a downstream cellular process, e.g. transcription.
Identifier: GO:0038170
Synonyms: somatostatin signalling pathway; somatostatin-activated somatostatin receptor signaling pathway; somatostatin-mediated signaling pathway; somatotrophin release inhibiting factor signaling pathway; SRIF signaling pathway; SST signaling pathway
Parent terms: is a hormone-mediated signaling pathway; is a somatostatin receptor signaling pathway
Aspect: biological process
Evidence codes: IEA electronic annotation; IMP mutant phenotype

Genes annotated directly (1):
- Sst (somatostatin): involved in, IMP PMID:11780120

Genes annotated directly: involved in, IEA (5):
- Sstr1 (somatostatin receptor 1)
- Sstr2 (somatostatin receptor 2)
- Sstr3 (somatostatin receptor 3)
- Sstr4 (somatostatin receptor 4)
- Sstr5 (somatostatin receptor 5)
